Organism: Drosophila melanogaster
Source: FlyBase gene groups

Members (3):
- CG5214 (uncharacterized protein)
- Dld
- Ogdh (Oxoglutarate dehydrogenase)

Gene group: Oxoglutarate dehydrogenase complex - ogdh1 variant (OGDH-C)
Identifier: FBgg0001864
Parent terms: subgroup of Oxoglutarate dehydrogenase complex variants (OGDH-CV)
